EGR1 K562 HG19
Homo sapiens, ChEA3, ENCODE ChIP-seq library

Content: genes bound by the factor in one ENCODE ChIP-seq experiment

Putative targets (1775):
MINDY2, ACO1, SSH1, FBXL9P, LRRC47, FBXW2, DDX42, SNHG6, PEAK1, HSD11B1L, MMAA, PITPNA, ANKRD54, TPSAB1, MPP1, CMKLR1, NLN, KLHL12, NUMB, GEMIN8P4, MPI, PRPF18, IDH3A, SPA17, SDCCAG8,
SLU7, PLLP, DALRD3, ARL3, SRSF2, COMMD6, SEC31A, SPATA12, ELOVL4, DCLK2, DDX50, SLC4A2, MAP2K7, ZBED8L, CSPG4, PEX26, VPS72, SEC63, MRI1, VAPB, HSD11B2, CHURC1, CAMKV, ZC2HC1A, AUH,
RABGEF1, PCID2, BLZF1, MOB1B, PSRC1, NCAPD3, NDOR1, XTBD1, MRPL10, ANGEL1, BEX2, GPER1, HACE1, RWDD3, TTC21A, CIB1, PLXND1, TIMP1, PINK1, NCBP1, CDK2, SHQ1, ATP6V1G1, OST4, ZNF268,
TMEM59, ZNF785, MESD, AEBP1, ABHD2, STAT2, TTC13, VMA21, ACADS, ZNF410, MAN2B2, LEPROT, NGFR, NFKBID, SNRPA1, KEAP1, SH3GL1, TMEM38B, F2RL3, LINC00221, ATP5MK, TIRAP, VPS37C, CTC1, MGST3,
UNC93B1, DNAJC1, DYNC1LI1, CCDC6, CNP, AFDN, MFHAS1, ZRANB2, ZNF385A, KIAA0513, RPS19BP1, THOC2, RAB20, OSBPL8, EIF2B3, RNASET2, KANK3, TESK2, PPIL4, ABHD12, RAB27A, SOD1, UBE2W, DCAF12, DTD1,
MPV17, TAF9B, ZNF184, RETREG3, FARSA, USP24, VAC14, GATC, PTPRU, ORC5, KLC1, PTGES, ZBTB43, RPL11, STOML1, TENT5A, WASL, TNIP2, WDHD1, GLB1, KATNAL1, CARS2, CDK5RAP2, NRG4, ZNF267,
DNLZ, HYOU1, PPP1R2, ARHGAP12, JAZF1, PHOSPHO2, ERBB3, ACP1, ARHGEF26-AS1, RAB3D, SVOP, KTI12, SPHK2, TXLNG, PTCH1, PAOX, TIMM8B, UBFD1, XIRP1, GAMT, ABO, ENDOD1, DEK, ASL, SKAP2,
TRIM56, TECPR2, CHST14, ST6GAL1, GARRE1, SLC30A1, SPRYD7, MRPS24, KIZ, MRPL30, IL17RD, MIR1915, RAB3GAP1, ERO1B, SNCB, CDC25B, OSGIN1, TFRC, NFASC, FAM20B, ASAP3, RFESD, MAOB, ATOX1, MCIDAS,
CPSF6, MIR3939, FAM86C1P, LRP11, DHCR7, ZBTB39, RAB28, DCBLD1, LINC00240, DNAJB9, CLPP, RPS6KB2, INPP5E, CPLX1, DSTYK, NUDT11, PTPRE, ACTL6A, ASXL2, DHDH, PDE4A, ABHD13, WARS1, LDHB, ZNF761,
ZNF789, EXD3, ZNF805, HAX1, DOK4, NBEAL2, MRAP2, ZNF30, AFG2A, CSKMT, NOL6, POGZ, BLCAP, UBA3, MAX, HDAC1, MTHFD2L, OTUB2, DYNC1LI2, NUDT3, ERLIN2, LPCAT3, SLC67A2, RELT, MPDU1,
STOML2, HHEX, ABCA11P, DENND4B, UBXN2B, SLC25A5-AS1, RIT1, SHISA4, NMNAT3, RPS20, SLC48A1, SEC11C, NUS1, SPAG5, ZNRF1, FBXO30, FAM89A, DCDC1, APOC1, GAD2, SRP54, TMED7-TICAM2, REPS2, TTC5, GMIP,
PDIA6, CNNM4, MTMR12, NAXE, NOL3, NPEPPS, CD69, GXYLT1, GALNT10, SPDL1, ACBD7, IFT122, ONECUT2, SLC25A13, TGM2, RC3H2, MNX1, AMOTL2, SERGEF, ACD, TMED7, EPHB4, ZNF74, PNMA1, AAGAB,
SFMBT1, ZNF345, XRN2, LINC00954, LIG4, PRDM4, TNFRSF12A, APLP1, KLHDC8A, EEF1AKMT2, RPS10, PARP11, USP30, PGBD2, RFX2, BEX4, OGDHL, GSPT2, ATP5F1D, KRT18, ANP32B, ADK, TK1, LRRK2, ZNF630,
SAFB2, EFCAB7, NUP210, TRIM21, HSPA5, USP6NL, POGLUT1, SUCLG2, GLYCTK, PGR, IFNGR1, RPL23AP53, IER2, PCGF3, TIPARP, SEC61A2, ZNF197, GAPVD1, MBIP, JMY, KLF6, ACAA1, MIR4706, TBC1D30, FNDC3B,
PARK7, PGAP1, MLXIPL, KARS1, UBASH3A, TRAM2, ADI1, NCBP2, ZDHHC3, CAMK4, LRP8, RANBP1, ARFIP1, LIMA1, MED8, CHURC1-FNTB, SRRM1, PLEKHA5, CMC4, CCDC8, COPS9, PPID, REEP5, ZNF215, SNX1,
ARHGAP11A, SUPT5H, ANKRD46, EIF4EBP2, DAZAP2, CCZ1B, STYXL1, LYAR, FAM86EP, FSCN1, ALKBH2, NXPE3, SCAI, CDC42, FUNDC1, BAG5, ABCA17P, SUSD3, SAFB, POT1, TRMT1L, EXOG, PIK3R2, PHKB, CNN3,
PLOD1, PLPP6, CDK5RAP3, NDUFV2, COG7, ELP1, GPR63, ID1, ERP29, BTK, COMMD2, NLE1, CD46, PDPK1, RSF1, BNIP2, ERCC6, SMG5, SLFN11, CYTH2, TEKT4P2, CYC1, C2CD4C, TAF2, RNFT1,
ZNF823, SNCG, FBXO31, TRIB2, TMIE, FNBP1, PSEN1, CTNNBL1, PHETA1, APC, NEURL2, DHFR, PTGR2, ZDHHC16, RAB2B, PPME1, DZIP3, CCNH, TM9SF3, TEFM, DDHD1, LDLR, ZNF470, PARP1, TRAIP,
FSD1, MRPL45P2, CASP2, SLC25A1, ZNF17, MYO19, ESPL1, CEP57L1, MICAL1, UBQLN2, MAT2A, MFSD8, ARID3B, CXCL3, MELTF, RECQL5, RAB22A, AMPH, ZNF778, GORASP1, NRBF2, MIR4258, SENP6, MAP3K8, ADAT2,
TCEA1, NDRG3, ACY1, NEMP2, ZBTB49, ZNF205, RAB5C, ACAD9, GNPNAT1, PCDHGA11, PRKAB2, ADAR, COPE, LONP1, SH2B2, RIC8B, GOPC, PLD3, FAM120AOS, ATP23, ABCB9, NPB, TRAPPC4, DEXI, DENND5A,
SF3A3, ECE2, TMEM179B, FGD6, HINT3, RFNG, SLC35F5, COA5, HELZ, TRIM25, SWT1, NOAZFP, SEPTIN10, GLRX3, DNAJC11, ZNF696, SURF6, MTX3, RNF144A, TET2, KLC3, EAPP, GLO1, RPL3, ATG10,
PTCD3, ACOX1, DNAAF5, STYX, ARFRP1, CPAP, ZNF248, PLA2G6, MLLT10, YIPF5, KCTD18, RBM34, RHOBTB3, TBC1D10A, ZER1, NUDT6, ATXN7L1, HIGD2B, NR3C2, PJA1, HCST, MYBL1, COQ6, XRCC2, AHSA1,
SDHD, STAMBP, ALDOC, TOM1L2, RABGGTA, ZC3H18, CC2D1A, RNF185, LY75, DUS3L, RBM7, CENPBD1P, TMEM147, PURG, CCDC74B, SNAPIN, C1D, NDUFA13, IFI6, APLNR, TMEM26, MYD88, TSPAN9, TEF, GLI4,
SDC1, TRMT10B, RB1, MIER2, SCLT1, TTLL13, KIF11, SEC23IP, IMPACT, CMTM6, PLAAT3, KCNAB2, CCNYL1, UNC50, COPS4, METTL5, TRIM14, COBL, ARHGDIA, ZFYVE26, TCL1B, FCHO2, TMX3, SUSD4, PLEKHF2,
MED10, AGL, BOLA3-DT, MAPRE3, TBC1D16, HNRNPA0, MED4, OTUD4, BTRC, CYB5R2, GMEB2, MUS81, ZBTB1, CTPS2, NOC4L, ZCCHC10, ZDHHC9, ECI1, CCDC7, MECR, BRIP1, SNHG8, MCTS1, HGSNAT, XPNPEP3,
HYCC1, BTBD2, ZNF700, GLRA3, CNTROB, APLF, TOR1A, SPRY4, VPS28, CENPP, R3HCC1, FHIP2B, HHIP, CIAO1, RPGR, DNAJC24, ERCC5, EEF1A2, ENGASE, ZNF876P, MTCP1, TAF1C, ELOF1, TWF2, APPL1,
UBE2B, FPGT-TNNI3K, MYH10, TXNDC12, FAH, SLC35G2, PSTPIP2, CTSC, PLA2G15, CX3CL1, CCNG2, PSAT1, INO80C, EXOSC7, LRRC71, MIR4285, MIR4690, CEND1, CLDND2, MARCKS, RPS2, HIF1A, DPH7, PDS5B, INTS11,
PUS7L, SLC11A2, PUS7, PDP1, MIR658, ITM2B, MRE11, WDR27, CTTNBP2NL, SNHG20, TINF2, RRAGA, PSMD4, TSNARE1, ST3GAL5, ADAM17, IRF4, UTP6, TEAD3, TM9SF4, ZNF622, ATG3, SNHG11, PAFAH1B2, AP3M2,
DNAJC19, FCHO1, CALR3, SRRM3, OCRL, ILDR1, HDAC7, WDR75, METTL22, GOT1, LMAN1, SORBS1, HUS1, POU5F2, SERPINB9, DMAC2, FASTKD1, CSGALNACT2, PDE6B, STAG3L4, GNS, DUS4L, DOK3, SYNRG, CALCOCO2,
ANKLE1, HEBP1, GATA2, SNHG12, BLTP3B, EPS8L2, ZNF449, PLD2, UBE2T, VTA1, DNALI1, GGCT, TRAPPC6B, HMX2, SLC25A37, ZMYM5, CDADC1, STK4, TCIRG1, RCSD1, BLTP3A, APPL2, HNRNPM, ABCB4, CCDC71,
CREB3, LRATD2, DGUOK, LIN54, CIBAR1-DT, TAF13, NOLC1, SIPA1, TSPYL6, GPATCH11, RPL29, CACNA2D4, PLEKHF1, CFP, ZNF665, ABHD17A, ORC1, NUF2, SNRPD1, ZSCAN30, TXN, HERPUD2, DCAF10, ACTN1, SLC39A11,
KCTD10, RNF126, LEMD2, D2HGDH, CASTOR1, CCDC169, DRC2, FBXO4, PHC3, LRRC59, VWA1, TGFB1, TMX4, SBNO2, CHAF1B, YPEL2, RPP38, TRAF2, PKM, STARD7, U2AF1, USP32, PDGFB, MPHOSPH6, RASSF7,
TMEM203, RPL22, ST8SIA4, STX18-AS1, PIP5KL1, FDFT1, WWP2, NDRG4, ZNF668, MMS22L, WDR83OS, F3, XPNPEP1, PRDX2, PDS5A, BRCA1, NPM1, ATG16L1, SYP, CHMP4B, NOL7, SMS, BAG1, NPLOC4, BBS1,
PDCL3, SRPK1, NR1D2, BMP8A, HSPB1, NECAP1, SECISBP2L, IFI35, HNRNPR, DENND6A, SLC39A3, PAXBP1-AS1, CLASRP, NDUFAB1, TM7SF3, ALK, CYB5R5, ARG2, NDUFB6, ATIC, PTMA, YIPF3, B4GALT1, DNAJA2, CCNB1,
GSTK1, RDM1, NUB1, OGFR, MARCHF10, TAF7, GFM2, USPL1, MCM10, RBM17, MOAP1, CAPG, SLC15A4, LRRC23, LRRIQ3, S100B, CDS2, MIR1208, PYCR2, CTU2, GBE1, FZD9, GRIN1, DENND5B, TMEM222,
STAR, SLC7A5P2, ZNF234, PACSIN2, TRIM52, PIGM, ZNF24, AHNAK, WNT11, IARS2, GDF15, HLF, ZFAND2B, GABPA, MAST3, PRKD2, CD68, AAK1, TRA2A, RNASEL, PSMA7, ZFYVE1, ZDHHC20, LLPH, KCNB2,
SLC8A2, ARHGAP33, UBE2D1, TOMM5, ATR, KDELR1, ZBTB40, PPP1R13B, UQCRC1, GPD1L, RTL8A, YTHDF2, ABCD4, OCA2, TESMIN, MMD, IL10RB, IL9R, HSD17B10, METAP2, AP2M1, DHX38, PCOLCE, TEX264, WASHC4,
FBL, TTC14, CMTR1, RRP7BP, LACTB, ZMYM2, BTG3, RPS6KC1, RALA, ANKRA2, PORCN, MTCH2, MIR320A, NAA50, TEAD4, NAF1, SULT1A2, RAB3GAP2, GPC5, ESD, ARPP19, SRP72, PRDM15, POLR2J3, EVC,
COX16, B3GNT5, TEX10, PML, FPGT, ATP6V0A2, SEC14L1, ZNF747, LAMTOR3, REL-DT, IL2RG, KCTD12, GMPS, VOPP1, ENTPD6, GOT2, ATAD2B, VKORC1L1, MTFR1L, LOXL2, KIAA1143, NRG2, VCPKMT, TMEM126A, SMG6,
MIR718, DNAJB5, CTSH, HIBADH, DYNC2I2, EEF2KMT, NSL1, AGFG2, BUD23, KBTBD6, MIPEP, ESS2, ZNF830, CFAP57, TMEM54, XRCC1, COX20, SLC9A7P1, SLC52A2, PRRT4, LRFN4, STXBP1, RPL38, MICAL2, MTG2,
MED9, ATF6B, ERI2, PRMT7, BRD7, MARVELD3, TTC9B, SLC1A5, MTERF4, MIEF1, ING5, PRRT2, NT5C2, POLR2G, HMGCL, SNHG5, SLC39A6, KCNQ1OT1, BYSL, UPF3A, RAB11FIP1, SOHLH1, TTLL7, REEP2, RPL37,
SLC25A23, KCNA4, PSMD12, PDZD7, SLC35A1, PLPBP, TERF2IP, AP1S1, BLOC1S6, MINDY1, PCMTD1, CENPA, SNHG7, KLK7, EPB41L2, SDHB, CCT7, ZNF765, IQCC, THSD1P1, CDK20, PPIE, EFR3B, BEST2, SNTA1,
HSDL2, HOXB7, TATDN3, TUBB3, RTN2, LIMD2, OTULINL, RAB10, CCDC40, FDX1, RPUSD1, ZNF271P, STAT1, GLTP, GMFG, GUF1, UBA6, ILF3, LDHAL6A, NPHP1, RNF8, ARRDC3, POC1A, C1GALT1C1, GPATCH8,
CEP70, NRAS, MRPS31, TJAP1, KCNC4, NIFK, RPL30, ZKSCAN2, FA2H, ISG20, GOLPH3, ADCY1, SCAMP1, TTC28, MIR367, AGPAT3, APC2, ADPGK, TIMMDC1, MORC1, ACAA2, TNFRSF21, MICALL1, POLR1A, IRAK2,
TBC1D13, TERC, G6PD, GJA5, ZNF195, PACRGL, E2F6, NR2C2AP, CINP, TMEM87B, FAM131A, MTA3, PPP1CC, CD3D, SLC25A3, DYNLT1, SLC25A21, CDT1, PEX3, FAM86FP, GEMIN8, PPM1D, COL23A1, PTPRN2, BSDC1,
LPIN1, EYA3, CDCA3, KCNH1, PTGER3, UBE2Q2, PPP1R37, DGCR8, CLEC16A, ATP5IF1, BCS1L, SVIP, FAM171A2, HEBP2, TMEM68, RCC2, PTGS1, WIPI2, SEZ6, SLC25A53, RNF182, INO80, CD59, KCNK1, MNAT1,
DNAJA1, ZNF425, RBM28, SASS6, CARS1, TFDP1, MXD1, PMEL, TRMT6, CYP2U1, TMEM181, RETREG2, SRPK2, RFWD3, DRG1, MTFR2, RAD51AP1, CLK1, SLC25A43, NEK8, MAST1, TAMM41, LUC7L3, VPS26C, USP20,
LY75-CD302, SLC3A2, ZNF804B, ANKS1A, ITGB5, SOCS4, CEBPD, HMGN4, DEPDC5, SLC4A11, ACOT9, CHEK2P2, HJV, P4HA2, SINHCAF, MTG1, EMC9, HDLBP, SELENOK, RTN4, ATP1B3, CFAP97, BRMS1L, STX2, LMBRD2,
SACK1G, TDRD7, MEAK7, TMEM167B, CREG1, EIF3G, CAMLG, ZFAT, ATP5PO, CHMP1A, ACTR3, UNC119, SNX24, PSMA3-AS1, AP1B1, NAT9, IFNAR2, SLC2A10, LRRC24, SCRIB, SNHG4, BRWD1, GCLC, BCDIN3D, TMEM216,
GDE1, GEMIN5, HDDC2, CUTC, ATP5MF-PTCD1, SPOCK1, MRPL32, STXBP5L, WHAMMP3, JPX, SSBP2, CD274, RNGTT, ANKRD52, PCGF1, ZNF671, RAD18, SNX11, RASL10B, KLHL23, POMP, ERCC3, CDC42EP5, PRKAR1A, JADE3,
OSR2, LAMTOR1, BOLA3, DPP7, BATF2, CELF1, P4HA3, ELP2, ZSCAN12, ZNF321P, TRAF6, KPNA3, ZNF263, AP4M1, CFAP52, MRC2, OIP5-AS1, UBL3, TRAPPC5, ZNF397, ANKRD27, RINT1, LCMT1, TEX261, CDC42BPB,
GLG1, FAM89B, ARHGAP45, CPSF7, LTN1, TCERG1, NDST2, PRICKLE3, TMEM25, RPS15, MYO1G, RPS2P32, PFKL, DEF8, PDZD4, POFUT3, CUEDC2, AP4B1, DSEL, TRAPPC2, SLC16A9, ETFRF1, GIGYF2, TRMT1, EML4,
RNF32, CREBL2, ZNF749, TTC7A, TNIK, NINL, LCLAT1, ZNF251, GAL3ST4, NDRG1, GRAMD1A, FARP2, SLX4, WDR25, TNFRSF1B, RNF130, ASB3, MACROD1, CCT4, MRPS15, PSAP, INO80E, LUZP1, HAS1, RNF214,
ZNF599, DDB2, SMARCC2, TKFC, RAPGEF6, BUD13, CHAMP1, KDM1B, ALDH18A1, IRF2BP2, KIF3B, RNF11, COPS2, TMEM53, UBE2K, PRKRIP1, TXNDC11, PHAX, PSD, SPOCD1, UBL7, KDELR3, OSTM1, PPP1R8, OFD1,
LITATS1, KCTD17, GFRA3, WDR35, FAM133B, NECTIN2, RENBP, PNKD, RPS9, DCAF5, SLC12A4, CPD, WIPF2, WFDC3, MCCC1, UGP2, DDB1, FAM53A, DRG2, RHBDF2, SENP5, PIGY, PLBD2, SLC29A3, RBBP4,
STRN4, FRS2, NARS2, LRPAP1, SEPHS1, FANCG, ERP44, CLDN3, ZNF821, CYBRD1, JDP2, GULP1, SLC35E2B, ZNF138, RBM26, CHGB, TRAPPC11, WDR5, SCARB1, MDH1, CPNE8, PRKCSH, SETX, EDA2R, AGK,
TBC1D24, ARPC5, MRPS9, SERF2, ZSCAN20, SYBU, DIAPH1, E2F4, FUCA1, ETHE1, TMPPE, SPAG7, USP21, PER1, FBXO24, YTHDF3, TSN, RLF, MIR1281, GPS1, LONP2, CCDC169-SOHLH2, MICOS10, RYK, DNAI7,
GINS4, GAA, ZFAND4, RAC2, MIR3178, NDUFC1, HNRNPUL1, ZNF616, OTUD7B, COPS6, LOXL4, TVP23A, SLC25A36, BIRC6, CNEP1R1, HS2ST1, NME7, PRICKLE4, MEGF8, TPST2, ADGRG6, DNAJC16, SEH1L, VPS26A, PTPRJ,
TMEM223, DYNC1H1, CPNE5, LRRC32, TIPRL, RSL1D1, FBXO21, PLEKHA4, NTAQ1, AFTPH, PPP2R5A, TAF10, SCG5, ABHD3, SPRYD4, LAMB1, HSF2, MKKS, ZNF701, NME1, ZNF597, GLUD1, ACE, SNHG15, INTS8,
GOLT1A, SPECC1L, POLR1H, PPIB, ZNF611, PCCB, AMIGO2, PARS2, NDUFA8, BLOC1S2, EBLN3P, TRIAP1, BACH2, ACTA2, UBE2G1, PAK2, HSPA4, GABARAP, CAMK2N2, PARN, PIWIL4, BMP8B, RPS6, DUSP13B, RBM3,
POM121C, LIN7C, VAMP2, EXD2, SIRT2, SLCO3A1, PIGX, ZNF277, YPEL4, AMDHD1, PPP4R3B, MFSD11, WDR24, TRIM62, MARK3, LEPROTL1, ATM, USP4, RNF4, DENND6B, RBM11, ARIH2, FAM162A, BAK1, RAX2,
RPL23A, FAM120C, CYB5B, HOOK2, LRRC8E, RSPRY1, GPRC5B, CREB1, CLCC1, LGMN, RNF149, EPS15L1, RRP8, PCBP1-AS1, YTHDC2, SCAMP5, DEF6, CENPU, DNAJC30, CIAPIN1, TUSC2, RPS6KA5, MAPT, BCKDK, CDK4,
DDX54, IMMP2L, RPL31, SNRNP200, CRBN, OSBPL5, CTTN, MAFK, UCHL5, RNASEK, SRD5A3, CTBP1, SUMF2, CHEK2, TUT7, ESYT2, WDSUB1, CDC42EP4, SLCO4C1, APBB3, ABHD17C, MAP4K5, ZUP1, ANKS6, LRG1,
RAD21-AS1, PHF14, TMOD3, SAR1A, CD58, ITPR1, DNTTIP1, SPDYC, RPIA, FANCI, NME1-NME2, S1PR5, MATR3, PHIP, FGFR2, GGT7, S100A1, NCOA4, LHFPL5, FOXJ1, RRP7A, RPS10-NUDT3, MRPS14, RASAL1, RAP2B,
LINC01446, GPR137C, RDH11, PDCD5, NCAPG, CRIP3, AMFR, MCOLN3, SNRNP40, PDLIM1, IL17RC, PHB1, MRPL45, MRPL23, CD302, COQ9, GUK1, SEMA3B, TMEM41A, ZDHHC24, MYL6B, DBF4B, EPHA1, CTSZ, MIR3180-4,
ZKSCAN1, TYRO3, USP45, NFE2, NDUFV1, HSP90B1, ACADSB, ATP6V0B, ABHD14B, USP33, FKBP1B, SLC25A4, SNU13, METTL6, CHPF, NRXN2, MOB3C, EID2, RIDA, INTS12, GAS6, SAAL1, GNPTAB, MRPS16, ENTPD3,
LHB, TPP2, PIGN, MKNK1, COCH, HSP90AA1, NDUFA10, CD164L2, ZSCAN21, HNRNPA1L2, ARMC9, DHX36, SRP68, CNPPD1, LPCAT1, DEDD, ELOA, KRABD5, NIBAN1, SCAF8, NOC2L, NDUFA7, NOD1, EEFSEC, SESN2,
ALG6, TESK1, LAMP1, PABPC4, HABP4, NKIRAS1, PRKX, NCAM2, CDC73, ATPAF2, ATP5MF, EAF1, ZSCAN2, USH1G, HSPA13, DDX39B, DONSON, ALDH16A1, MAGEA1, POLR2D, MICU2, TSC22D4, EXOC3, OR51B5, TTC8,
RAB30, STOM, COX6A1, SQLE, TMEM8B, BSN-DT, PLCXD2, H4C4, PDF, HEATR5A, HTT-AS, WDR19, GPBP1, ELOVL2, ALAD, NPDC1, HACD2, NGLY1, CREBBP, NEK1, FNTB, ESAM, STEAP3, ALG5, SLC25A32,
ZNF507, HACD1, IGSF9, KLHL5, PRKN, TRIM33, ARF1, SELENOT, BCAP31, THAP5, HMGXB3, ATAD1, ACTG1, ECE1, SNRNP35, COQ8A, MED18, MIGA1, KIFBP, MAPK8IP2, LINC00526, SBF2, PIGW, BAX, STRIP1,
PDE4DIP, TMEM177, SLC25A20, TRPC4AP, ASB7, PDLIM5, DIP2B, FNIP1, KIF15, GNG7, ROM1, LINC00115, TPK1, GEM, UEVLD, LRRC27, DOK1, ACTR8, RCAN1, DPF2, PLS1, SEC61G, CPLANE2, B3GAT3, PRPF6
